# sarcoplasmic reticulum lumen

Organism: Homo sapiens
Source: Gene Ontology annotations
Aspect: cellular component
Evidence codes: EXP inferred from experiment; IBA biological aspect of ancestor; IC inferred by curator; IEA electronic annotation; ISS sequence or structural similarity; TAS traceable author statement

The volume enclosed by the membranes of the sarcoplasmic reticulum.

Genes annotated directly (10):
- ASPH (aspartate beta-hydroxylase): located in, TAS PMID:22123818
- CALR (calreticulin): located in, ISS; IEA
- CALU (calumenin): located in, IEA
- CASQ1 (calsequestrin 1): is active in, IBA | located in, ISS; IEA
- CASQ2 (calsequestrin 2): is active in, IBA | located in, IC PMID:16908766; IEA
- HRC (histidine rich calcium binding protein): located in, TAS PMID:11504710; IEA
- HSP90B1 (heat shock protein 90 beta family member 1): located in, ISS; IEA
- MANF (mesencephalic astrocyte derived neurotrophic factor): located in, EXP PMID:22637475; IEA
- SRL (sarcalumenin): located in, ISS; IEA
- TRDN (triadin): located in, TAS PMID:17569730; TAS

Identifier: GO:0033018
Parent terms: is a endoplasmic reticulum lumen; part of sarcoplasmic reticulum
Child terms with annotated genes: terminal cisterna lumen (1)
